Organism: Homo sapiens
Source: Human Phenotype Ontology gene annotations

Genes with this phenotype in their diseases (2):
- LMBR1 (limb development membrane protein 1): Isolated acheiropodia (ORPHA:931, very frequent)
- TBX5 (T-box transcription factor 5): Holt-Oram syndrome (OMIM:142900, 10/153)

Phenotype: Upper limb phocomelia
Missing or malformed long bones of the upper limbs with the distal parts (the hands) connected to the variably shortened or even absent upper extremity, leading to a flipper-like appearance, as opposed to other forms of limb malformations were either the whole limb is missing (such as amelia), or the distal part of a limb is absent (peromelia).
Identifier: HP:0009813
Parent terms: is a Aplasia/hypoplasia involving bones of the upper limbs; is a Phocomelia
